# trichuriasis

Organism: Homo sapiens
Source: Rat Genome Database disease ontology annotations
Evidence codes: EXP inferred from experiment; ISO sequence orthology

A parasitic helminthiasis infectious disease that involves parasitic infection located in intestine in humans, has material basis in Trichuris trichiura, which is transmitted by ingestion of food contaminated with egg-carrying soil. The infection has symptom abdominal pain, has symptom diarrhea, has symptom rectal prolapse and has symptom growth retardation.

Genes annotated directly (3):
- IFNG (interferon gamma): EXP from CTD PMID:20864659
- MPO (myeloperoxidase): EXP from CTD PMID:20864659
- TSLP (thymic stromal lymphopoietin): susceptibility, ISO PMID:19273626

Identifier: DOID:1252
Synonyms: infection by Trichuris trichura; trichocephaliases; Trichocephaliasis; Trichuriases; Trichuriasis infection; trichuris trichiura infection
Parent terms: is a intestinal disease; is a Enoplida Infections
